Coffin-Siris syndrome 3
Mus musculus, Alliance of Genome Resources disease annotations

A Coffin-Siris syndrome that has material basis in an autosomal dominant mutation of the SMARCB1 gene on chromosome 22q11.23.

Identifier: DOID:0070045
Synonyms: autosomal dominant mental retardation 15; CSS3; INTELLECTUAL DISABILITY, AUTOSOMAL DOMINANT 15; MRD15; SMARCB1-RELATED BAFOPATHY
Parent terms: is a Coffin-Siris syndrome
Evidence codes: IEA electronic annotation

Associated genes (1):
- Smarcb1 (SWI/SNF related BAF chromatin remodeling complex subunit B1): implicated via orthology, IEA based on SMARCB1 (Hsa), Snr1 (Dme)
